Compound: PD229773
Species: Homo sapiens
Database: Probes & Drugs

Targets (5):
- RAB9A (RAB9A, member RAS oncogene family): biochemical pActivity 5.8
- KDM4E (lysine demethylase 4E): biochemical pActivity 4.5
- RORC (RAR related orphan receptor C): biochemical pActivity 6.45
- MAPT (microtubule associated protein tau): biochemical pActivity 5.22
- NPC1 (NPC intracellular cholesterol transporter 1): biochemical pActivity 5.5
